NEUROD4 human tf ARCHS4 coexpression
Homo sapiens, Enrichr library ARCHS4 TFs Coexp

Set type: genes whose expression correlates most with the named gene across public RNA-seq samples
Resource: http://amp.pharm.mssm.edu/archs4

Genes (299):
ABCA4, AC002056.3, AC108868.3, AC124312.1, ACAP3, ADAM11, ADD2, AFAP1, AFDN, AGO1, AIPL1, AKT3, ANK2, APBA2, APC2, ARHGAP21, ARID1A, ARID3B, ARK2C, ATP1A3, ATP2B3, AUTS2, B4GALNT4, BANF1P2, BASP1,
BAZ2B, BCL7A, BICD1, BRSK2, BTBD17, C14orf132, C8orf89, CACNA1H, CADPS, CAMKV, CBFA2T2, CBX5, CCER2, CCR12P, CDH24, CDKN1C, CECR2, CELF3, CELSR2, CELSR3, CEP170, CH17-164J11.1, CHAT, CHD4, CHD7,
CHRNA3, CHRNA4, CHST8, CILP2, CKB, CLCN4, CNGB1, CNTFR, CNTN2, CRABP1, CRACD, CRMP1, CRX, CRYBG3, CTB-20D2.1, CTD-3066C23.1, CYP2G1P, DACH1, DBN1, DCC, DCHS1, DCHS2, DDAH2, DISP3, DLL3,
DMRTA2, DPYSL2, DPYSL3, DPYSL4, DPYSL5, DRAXIN, DRD2, DYNLT4, EBF1, EBF2, EBF3, EFS, ELAVL3, ELAVL4, ELFN1, EN1, EN2, EPHB2, EXOC5, EYA2, FAM171A1, FAM197Y6, FAM78B, FBXO42, FIGNL2,
FNDC5, FSCN1, FZD3, GMCL2, GNAT1, GNB3, GPC2, GPR153, GREB1L, GREM2, GRIN2D, GRK1, GRM2, GRM4, GSE1, HNRNPA0, HS6ST1, IGDCC3, IGF2BP1, IGFBPL1, IGSF9B, IMPG1, IMPG2, INSM1, KALRN,
KCNQ2, KCNV2, KDM1A, KDM3A, KDM5B, KIAA0408, KIF19, KIF1B, KIRREL2, KLHDC8A, KLHL35, LHX5, LRGUK, LRRC55, LRRN1, LZTS1, MAGED4B, MAGI1, MAP1B, MAP2, MAP3K13, MAP4K4, MAP6, MARCKSL1, MDGA1,
MDK, MIB1, MICAL1, MRPS21P3, MTCL2, MTCL3, MYCL, MYEF2, MYT1, NCAM1, NCAN, NDUFAF4P4, NEFL, NEFM, NEO1, NES, NEUROD1, NEUROG3, NFIA, NHLH1, NHLH2, NKAIN1, NKAIN4, NNAT, NOVA2,
NPR2, NRBF2P5, NREP, NRL, NTRK1, NUMBL, OLIG3, ONECUT2, OTP, P2RX3, PCBP4, PCDHA2, PCDHB12, PCDHB5, PDC, PDE6A, PDE6G, PDE6H, PGBD5, PHF21B, PHOX2B, PKDCC, PLCH2, PLPPR3, POU3F2,
POU3F3, POU3F4, PPP1R14A, PRDM8, PRMT8, PRPH, PRRC2B, PTCH1, PTPRS, RAB26, RBP1, RBP3, RCOR2, RCVRN, REM2, RHBDL3, RHO, RIMS4, RND2, RNFT1P3, ROBO1, ROM1, RP11-144C15.2, RP11-261B23.2, RP11-420K14.1,
RP11-609L3.1, RP11-76E16.2, RP11-927P21.8, RP13-15M17.1, RP13-383K5.4, RP13-395E19.4, RP3-403A15.5, RP5-859M6.1, RP5-981L23.2, RPL12P35, RS1, RTN4, SAG, SALL1, SDK1, SETBP1, SGIP1, SHD, SHF, SHOX2, SIPA1L2, SKA2P1, SLC6A15, SLC6A3, SLCO5A1,
SMAD9, SMARCA4, SNN, SNRPGP5, SORCS2, SOX11, SOX4, SPSB4, SRGAP3, SRRM4, SSBP3, SSTR2, ST18, TAGLN3, TAS2R4, TBC1D16, TCAF1, TCP10L, TFAP2D, TH, THPO, TLCD3B, TLX3, TMEFF1, TMEM132E,
TMEM169, TP53I11, TRAK1, TSPAN11, TSPAN18, TUBA1A, TUBB2B, TUBB3, TULP1, VANGL2, WFIKKN1, WNK2, WNK3, WSB1, WSCD1, XKR7, ZDHHC22, ZFTA, ZNF423, ZNF462, ZNF532, ZNF536, ZNF608, ZNF8
